Gene list: COLON CANCER
Species: Homo sapiens
Database: Enrichr library ClinVar 2025
Set type: genes associated with a disease
Resource: https://www.ncbi.nlm.nih.gov/clinvar/

Genes (10):
POLE, FZR1, POLD1, PMS2, MLH1, MUTYH, PKHD1, MSH2, PROC, AURKA
